positive regulation of epithelial to mesenchymal transition involved in endocardial cushion formation
Canis lupus familiaris, Gene Ontology annotations

Any process that activates or increases the frequency, rate or extent of epithelial to mesenchymal transition involved in endocardial cushion formation.

Identifier: GO:1905007
Synonyms: up regulation of epithelial to mesenchymal transition involved in endocardial cushion formation; up-regulation of epithelial to mesenchymal transition involved in endocardial cushion formation; upregulation of epithelial to mesenchymal transition involved in endocardial cushion formation
Parent terms: is a positive regulation of cardiac epithelial to mesenchymal transition; is a regulation of epithelial to mesenchymal transition involved in endocardial cushion formation
Regulates: positively regulates epithelial to mesenchymal transition involved in endocardial cushion formation
Aspect: biological process
Evidence codes: IEA electronic annotation

Genes annotated directly (3):
- TGFB2 (transforming growth factor beta 2): involved in, IEA
- ENG (endoglin): involved in, IEA
- TGFBR2 (transforming growth factor beta receptor 2): involved in, IEA
